Relations of Homo sapiens TRIO in curated interaction databases, through Pathway Commons

TRIO interacts with ADA2 (BioGRID) [PMID 33961781]; ANKFY1 (BioGRID) [PMID 34079125]; ARHGEF7 (BioGRID) [PMID 32203420]; BCAS2 (BioGRID) [PMID 22939629]; BIRC3 (BioGRID) [PMID 30948266]; BLMH (IntAct/BioGRID/HPRD) [PMID 16169070]; BRCA1 (BioGRID) [PMID 34591612]; C11orf52 (BioGRID) [PMID 34079125]; CALCOCO2 (BioGRID) [PMID 33545068]; CAV1 (BioGRID) [PMID 34079125]; CCNF (BioGRID) [PMID 36114006]; CDC37 (IntAct/BioGRID) [PMID 32203420]; CDC42 (BioGRID) [PMID 31478661]; CDC5L (IntAct/BioGRID) [PMID 17043677, 31413325]; CENPJ (IntAct/BioGRID) [PMID 26638075]; CFAP45 (BioGRID) [PMID 26344197]; CFTR (IntAct) [PMID 26618866]; CGA (BioGRID) [PMID 33961781]; CUL3 (BioGRID) [PMID 35563538]; DAB2 (BioGRID) [PMID 22323290]; DISC1 (IntAct/BioGRID) [PMID 17043677, 31413325]; DSCR9 (IntAct) [PMID 35914814]; EIF2S3 (BioGRID) [PMID 36736316]; EPHA7 (IntAct/BioGRID) [PMID 35384245]; ESR2 (BioGRID) [PMID 29509190].
TRIO interacts with EXOC1 (IntAct/BioGRID) [PMID 17043677, 31413325]; FLNA (BioGRID/HPRD) [PMID 11146652]; FLOT1 (BioGRID) [PMID 34079125]; GJA1 (BioGRID) [PMID 34079125]; GSK3A (BioGRID) [PMID 36779422]; GSK3B (BioGRID) [PMID 36779422]; HDAC2 (BioGRID) [PMID 30737378]; HNRNPL (BioGRID) [PMID 28611215]; IFNA1 (IntAct) [PMID 31585087]; IFNA13 (IntAct) [PMID 31585087]; ITSN2 (BioGRID) [PMID 22558309]; KRAS (BioGRID) [PMID 34079125]; LAMP1 (BioGRID) [PMID 34079125]; LCK (BioGRID) [PMID 34079125]; LIMS1 (IntAct/BioGRID) [PMID 23414517]; LMO1 (BioGRID) [PMID 33961781]; LMO3 (BioGRID) [PMID 33961781]; LRRC31 (BioGRID) [PMID 33005030]; LYN (BioGRID) [PMID 34079125]; MAP1LC3B (BioGRID) [PMID 33545068]; MAPRE1 (BioGRID) [PMID 25065758, 34079125, 35271311]; MAPRE3 (BioGRID) [PMID 34079125]; MAPT (IntAct) [PMID 35063084]; MKRN2 (BioGRID) [PMID 32460013]; MYC (IntAct/BioGRID) [PMID 26496610].
TRIO interacts with MYO10 (IntAct/BioGRID) [PMID 34914033, 36861887]; NAV1 (BioGRID) [PMID 25065758]; NAV2 (BioGRID) [PMID 25065758]; NAV3 (BioGRID) [PMID 25065758]; NEK4 (IntAct/BioGRID) [PMID 25798074]; NIN (BioGRID) [PMID 28718761]; NRXN1 (IntAct) [PMID 31801062]; NTRK1 (BioGRID) [PMID 25921289]; NTRK3 (IntAct/BioGRID) [PMID 35384245]; NUDCD1 (IntAct) [PMID 29021621]; OCLN (BioGRID) [PMID 34079125]; PALS2 (BioGRID) [PMID 35271311]; PARD3 (BioGRID) [PMID 34079125]; PFN1 (BioGRID) [PMID 34079125]; PHLDA3 (IntAct) [PMID 17353931]; PKHD1 (BioGRID) [PMID 34079125]; PPM1F (BioGRID) [PMID 26344197]; PRDM16 (BioGRID) [PMID 30462309]; PRNP (BioGRID) [PMID 36543142]; PTK2 (HPRD) [PMID 12551902]; PTPRD (IntAct/BioGRID) [PMID 27880917]; PTPRF (IntAct/BioGRID/HPRD) [PMID 8643598, 27880917]; PTPRS (IntAct/BioGRID) [PMID 27880917]; RAB11A (BioGRID) [PMID 34079125]; RAB35 (BioGRID) [PMID 34079125].
TRIO interacts with RAC1 (IntAct/DIP/BioGRID/HPRD) [PMID 11595749, 21422296, 25065758, 31871319, 32203420]; RHOA (BioGRID/HPRD) [PMID 10948190, 26344197, 31871319]; RHOB (BioGRID) [PMID 34079125]; RHOG (IntAct/BioGRID) [PMID 25065758, 31871319, 32203420]; RPE (BioGRID) [PMID 26344197]; RPL22L1 (BioGRID) [PMID 32203420]; SQSTM1 (BioGRID) [PMID 33545068]; SSU72 (BioGRID) [PMID 26344197]; TAPT1 (BioGRID) [PMID 26496610]; TNIP2 (BioGRID) [PMID 27609421]; TOLLIP (BioGRID) [PMID 33545068]; TOP3B (BioGRID) [PMID 35748872]; TRIM25 (BioGRID) [PMID 29117863]; TRIM67 (BioGRID) [PMID 36215168]; UGGT1 (IntAct/BioGRID) [PMID 32203420]; VIRMA (BioGRID) [PMID 29507755]; YWHAH (IntAct/BioGRID) [PMID 36931259]; ZFPL1 (BioGRID) [PMID 34079125]; ZNF232 (IntAct/BioGRID) [PMID 28514442, 33961781]; ZNF785 (IntAct/BioGRID) [PMID 28514442, 33961781]; ZRANB1 (BioGRID) [PMID 33853758, 35944360]; ZSCAN26 (IntAct/BioGRID) [PMID 26496610].